microRNA set: Vps26b
Species: Mus musculus
Database: miEAA, miRTarBase mature

microRNAs (3):
- mmu-miR-1941-5p
- mmu-miR-30e-5p
- mmu-miR-802-5p
